Gene set: Male infertility
Species: Homo sapiens
Database: Enrichr library Jensen DISEASES
Set type: genes associated with a disease
Resource: http://diseases.jensenlab.org/

Genes (138):
PIWIL1, CSTF2T, DNAAF1, ZP3, DDX25, NME8, MOV10L1, PIWIL2, ZMYND15, PLCZ1, DPY19L2, DNALI1, AURKC, NSUN7, NR5A1, BRDT, ADGRG2, GNRH1, PRM1, TXNDC8, DAZL, MSH4, H2BC1, GPX4, KDM3A,
DNAL1, DEFB126, LDHC, UBE2A, DAZAP1, CLDN11, DAZAP2, OR8U3, TNP1, NXF2, SHBG, CAPZA3, ACR, CREM, PRM2, MSH5, CATSPER2, PRSS37, TNP2, UTY, AMH, TXNDC2, YBX2, GGN, UTP14C,
STRA8, CDADC1, UBE2B, DNAH5, SPAG16, SEMG1, SYCP3, TAF7L, SUN5, CNOT7, UBR2, PPP1CC, INSL3, PABPC3, CLGN, FKBP6, SPEM1, TEX11, MTHFR, SPO11, CFTR, GSTM1, DNAAF11, EPPIN-WFDC6, CSN1S1,
TSKS, CSTF2, OXCT2, PRDM9, H2BW1, PAIP2B, CYP19A1, TTTY2, ICA1L, SYCE1, PICK1, PGK2, FSHR, DNAI1, TSSK2, CFAP161, OAZ3, RBMXL2, AKAP3, FSHB, CNTROB, TEKT2, NXF2B, AKAP4, PIWIL4,
CRISP2, AR, RNF212, DNAH11, HSPA2, GALNTL5, MEI1, USP26, ADAM2, SPATA4, STPG1, TEX101, DNMT3L, SEPTIN12, KCNU1, PRL, STRC, DDX4, DNAH1, GSTT1, ESR2, SPATA12, SPATA17, STAG3, HSA-MIR-383-5P,
POLG, KLHL10, MLH3, SYCP1, EPPIN, GTF2A1L, TSPY1, ODF1, GAPDHS, TSPY10, KITLG, CATSPER1, INSL6
